peptidyl-arginine omega-N-methylation
Mus musculus, Gene Ontology annotations

The addition of a methyl group onto a terminal nitrogen (omega nitrogen) atom of an arginine residue in a protein.

Identifier: GO:0035247
Parent terms: is a peptidyl-arginine N-methylation
Child terms with annotated genes: peptidyl-arginine methylation, to symmetrical-dimethyl arginine (1); peptidyl-arginine methylation, to asymmetrical-dimethyl arginine (2)
Aspect: biological process
Evidence codes: ISO sequence orthology

Genes annotated directly (1):
- Prmt1 (protein arginine N-methyltransferase 1): acts upstream of or within, ISO

Further genes annotated to more specific terms (2):
Ndufaf7, Prmt3
